Gene list: Molybdenum cofactor deficiency
Species: Homo sapiens
Database: Enrichr library Rare Diseases GeneRIF ARCHS4 Predictions
Set type: genes associated with a disease
Resource: https://www.ncbi.nlm.nih.gov/gene/about-generif

Genes (200):
SGCB, SELENOW, SERF1A, CH17-5A7.1, ZNF556, MLIP, ABHD14A, ZNF713, CRX, ATP5F1C, TACC2, PRDX2, KCNG4, ALDH6A1, AL354828.2, SPRYD4, SLC25A4, BMERB1, RP11-454H13.1, SPRYD7, TUSC3, SRGAP3, MTND1P10, PTGR2, MAGED1,
CDH18, RTN1, DDX25, CNBD2, ACACB, ELAPOR1, AP006285.2, NDUFS8, RP1-140K8.2, SERPINA10, GSTA4, MAPK10, RPL4P4, MGST3, SLC27A5, RPL7AP7, SVOP, PHYHD1, TCF23, JPT1, CEP15, ASCC1, UQCC2, DNAJC18, IPO8P1,
COX7CP1, MISO1, RP11-259P15.1, NDUFA7, SCG3, ART3, CCDC90B, SOD1, FHL1, SCRG1, LRRC2, CTD-2521M24.4, ALDH1L1, AAMDC, PPP1R1A, OTUD6A, NDUFC1, RP1-76C18.1, NGRN, RBM4B, MYL6B, AP006285.1, MRPL42, RPL12P29, NDUFB6,
ZNF99, SLC36A2, CTB-47B8.1, GRM7, GSTO2, METTL6, CCDC3, MRPS10, SLC35G2, ATP5MC1, AL691477.1, GET1, RAB40B, KCNA7, SKP1, SORBS2, RNFT2, PKD1L2, HCAR1, RP11-195F19.5, NDUFA2, YWHAQP5, RP1-217P22.2, CMB9-22P13.1, BEX3,
RP11-259F16.3, NDUFC2, WSB1, PLIN5, CRYBB2P1, TUBA1A, IFT22, GALK2, GALNT16, TMSB10P1, CEP126, SPCS1, FXYD6, ARL3, ZBTB8B, UEVLD, PAAF1, NDUFV2, FEZ1, KIR3DX1, PDE6A, AC016712.1, GSTZ1, ZNF774, CISD1,
GHR, BPHL, LRRTM4, SPCS2, ATP6V0E2, MRPS7, COA3, C18orf32, PDZD11, GAGE12B, HLA-DRB8, ACAT1, CFL2, CUEDC2, FMC1, SPAG16, ALDH8A1, GAMT, COX16, KIF3A, DISP2, SMUG1, C2orf81, PHKG1, PAFAH1B3,
MAGED4B, MED31, COX6C, ZNF19, UQCRQ, FBXL2, DCTN6, BSCL2, RPS10P27, KCTD19, LINC02210, RP11-534L20.4, GGT5, ZNF793, RILPL1, GAPDHP72, SCOC, NIM1K, RP11-231P20.2, ZNF382, TSPAN7, MRPL48, COX7B, FAM229B, ODAPH,
GTPBP8, CEP112, LHFPL5, NAA20, PPIL1, UCKL1, HERC2P5, GSTM3, TMEM14A, CFAP20, RIPPLY2, PRXL2A, BEX1, BEX2, SMIM7, RPS12P28, NDUFA5, TCEAL4, COX7A2, DYNC2LI1, CPT1C, CSTPP1, PHYH, PFKM, COXFA4
